Organism: Rattus norvegicus
Source: Rat Genome Database Pathway Ontology annotations
Evidence codes: ISO sequence orthology

Genes annotated directly: ISO from SMPDB (6):
- Aldh3a1 (aldehyde dehydrogenase 3 family, member A1)
- Cyp2c79 (cytochrome P450, family 2, subfamily c, polypeptide 79)
- Cyp3a2 (cytochrome P450, family 3, subfamily a, polypeptide 2)
- Cyp2b3 (cytochrome P450, family 2, subfamily b, polypeptide 3)
- Cyp3a9 (cytochrome P450, family 3, subfamily a, polypeptide 9)
- Aldh1a1 (aldehyde dehydrogenase 1 family, member A1)

Pathway: ifosfamide pharmacokinetics pathway
The pathway of processing - absorption, distribution, metabolism or elimination of ifosfamide, a prodrug used against solid tumors. Genetic variations can result in changes in the availability of the drug.
Identifier: PW:0000765
Parent terms: is a ifosfamide drug pathway
